# cranioectodermal dysplasia 3

Organism: Homo sapiens
Source: GenCC gene-disease validity submissions

Genes (1):
- IFT43 (intraflagellar transport 43): limited (autosomal recessive, G2P) PMID:21378380; strong (autosomal recessive, PanelApp Australia) PMID:21378380 PMID:28400947

Identifier: MONDO:0013573
